GO term: phosphatidylethanolamine biosynthetic process
Species: Saccharomyces cerevisiae S288C
Database: Gene Ontology annotations
Description: The chemical reactions and pathways resulting in the formation of phosphatidylethanolamine, any of a class of glycerophospholipids in which a phosphatidyl group is esterified to the hydroxyl group of ethanolamine.
Identifier: GO:0006646
Synonyms: phosphatidylethanolamine anabolism; phosphatidylethanolamine biosynthesis; phosphatidylethanolamine formation; phosphatidylethanolamine synthesis
Parent terms: is a phosphatidylethanolamine metabolic process; is a glycerophospholipid biosynthetic process
Aspect: biological process
Evidence codes: IBA biological aspect of ancestor; IDA direct assay; IEA electronic annotation; IGI genetic interaction; IMP mutant phenotype; RCA reviewed computational analysis

Genes annotated directly (8):
- CKI1 (bifunctional choline kinase/ethanolamine kinase CKI1): involved in, IGI with EKI1 PMID:10329685; IMP PMID:10329685; IBA
- CHO1 (CDP-diacylglycerol-serine O-phosphatidyltransferase): involved in, IEA; RCA
- EPT1 (bifunctional diacylglycerol cholinephosphotransferase/ethanolaminephosphotransferase): involved in, IDA PMID:2848840; IMP PMID:2848840; IEA
- ALE1 (lysophospholipid acyltransferase): involved in, IMP PMID:17652094
- ECT1 (ethanolamine-phosphate cytidylyltransferase): involved in, IMP PMID:8982874; IEA; IBA
- PSD2 (phosphatidylserine decarboxylase 2): involved in, IEA; RCA
- EKI1 (bifunctional choline kinase/ethanolamine kinase EKI1): involved in, IGI with CKI1 PMID:10329685; IMP PMID:10329685; IBA; IEA
- PSD1 (phosphatidylserine decarboxylase 1): involved in, IMP PMID:29290583; IMP PMID:34818062; IBA; IEA; 1 more
